GO term: regulation of membrane lipid distribution
Species: Gallus gallus
Database: Gene Ontology annotations
Description: Any process that modulates the proportions or spatial arrangement of lipids in a cellular membrane.
Identifier: GO:0097035
Parent terms: is a membrane organization; is a regulation of biological quality
Child terms with annotated genes: lipid translocation (53); regulation of phospholipid translocation (3); regulation of plasma membrane sterol distribution (1)
Aspect: biological process
Evidence codes: IBA biological aspect of ancestor; IEA electronic annotation

Genes annotated directly (2):
- TLCD1 (TLC domain containing 1): involved in, IBA; IEA
- TLCD2 (TLC domain containing 2): involved in, IBA

Genes annotated directly: involved in, IEA (4):
PRELID1, ATP11A, TRIAP1, GBA2

Further genes annotated to more specific terms (54):
ABCA1 ABCA2 ABCA3 ABCA4 ABCA7 ABCB1 ABCB1LA ABCC1 ABCG1 ANO3 ANO4 ANO6 ANO9 ARV1 ATG9A ATP10A ATP10B ATP10D ATP11B ATP11C ATP8A1 ATP8A2 ATP8B1 ATP8B2 ATP8B3
ATP8B4 ATP9A ATP9B CDC50A CLPTM1L FASLG LOC107055991 MFSD2A P2RX7 PCTP PITPNA PITPNB PITPNM1 PITPNM2 PLSCR1 PLSCR5 PTCH1 RFT1 SERINC2 SERINC3 TMEM41B TMEM63B TRPC5 VDAC2 VMP1
XKR4 XKR6 XKR7 XKR8
